Organism: Danio rerio
Source: Gene Ontology annotations
Aspect: biological process
Evidence codes: IBA biological aspect of ancestor; IEA electronic annotation; ISS sequence or structural similarity

Genes annotated directly (4):
- zc3h4 (zinc finger CCCH-type containing 4): involved in, IBA
- wdr82 (WD repeat domain 82): involved in, ISS; IEA
- zc3h6 (zinc finger CCCH-type containing 6): involved in, IBA
- supt5h (SPT5 homolog, DSIF elongation factor subunit): involved in, IEA

Further genes annotated to more specific terms (2):
rnf8, rnf168

GO term: negative regulation of DNA-templated transcription, elongation
Any process that stops, prevents, or reduces the frequency, rate or extent of transcription elongation, the extension of an RNA molecule after transcription initiation and promoter clearance by the addition of ribonucleotides catalyzed by a DNA-dependent RNA polymerase.
Identifier: GO:0032785
Synonyms: negative regulation of DNA-dependent transcription, elongation; negative regulation of transcription elongation, DNA-dependent
Parent terms: is a regulation of DNA-templated transcription elongation; is a negative regulation of DNA-templated transcription
Regulates: negatively regulates DNA-templated transcription elongation
Child terms with annotated genes: negative regulation of transcription elongation by RNA polymerase II (3)
